PMC8455365-mmc2.xlsx-Comparison-88 Elements Included Exclusively In B2 UP
Homo sapiens, Enrichr library Rummagene signatures

Study: PMC8455365
Set type: gene sets mined from supplementary tables of open-access papers
Resource: https://rummagene.com/

Labelled up (97):
- ADAM28 (ADAM metallopeptidase domain 28)
- ADGRF1 (adhesion G protein-coupled receptor F1)
- ADGRG7 (adhesion G protein-coupled receptor G7)
- ADH1A (alcohol dehydrogenase 1A (class I), alpha polypeptide)
- ADH1B (alcohol dehydrogenase 1B (class I), beta polypeptide)
- ADH1C (alcohol dehydrogenase 1C (class I), gamma polypeptide)
- AKR1C1 (aldo-keto reductase family 1 member C1)
- AKR1C2 (aldo-keto reductase family 1 member C2)
- AKR1C3 (aldo-keto reductase family 1 member C3)
- AKR1C4 (aldo-keto reductase family 1 member C4)
- ALDH1A3 (aldehyde dehydrogenase 1 family member A3)
- ANGEL2 (angel homolog 2)
- ANXA13 (annexin A13)
- ASL (argininosuccinate lyase)
- B3GALT5 (beta-1,3-galactosyltransferase 5)
- BCO2 (beta-carotene oxygenase 2)
- CD36 (CD36 molecule (CD36 blood group))
- CHURC1 (churchill domain containing 1)
- CROT (carnitine O-octanoyltransferase)
- DISP1 (dispatched RND transporter family member 1)
- DUOX2 (dual oxidase 2)
- DUSP4 (dual specificity phosphatase 4)
- ENPP1 (ectonucleotide pyrophosphatase/phosphodiesterase 1)
- ERAP1 (endoplasmic reticulum aminopeptidase 1)
- FGF19 (fibroblast growth factor 19)
- FMO5 (flavin containing dimethylaniline monoxygenase 5)
- GALNT7 (polypeptide N-acetylgalactosaminyltransferase 7)
- GATM (glycine amidinotransferase)
- GCNT1 (glucosaminyl (N-acetyl) transferase 1)
- GDA (guanine deaminase)
- GSTM3 (glutathione S-transferase mu 3)
- H2AC4 (H2A clustered histone 4)
- H2AC8 (H2A clustered histone 8)
- HNF4G (hepatocyte nuclear factor 4 gamma)
- IGFBP3 (insulin like growth factor binding protein 3)
- IL20RA (interleukin 20 receptor subunit alpha)
- IQGAP2 (IQ motif containing GTPase activating protein 2)
- ISX (intestine specific homeobox)
- KCNJ13 (potassium inwardly rectifying channel subfamily J member 13)
- KIZ (kizuna centrosomal protein)
- KLK10 (kallikrein related peptidase 10)
- LGALS9 (galectin 9)
- LGALS9B (galectin 9B)
- LGALS9C (galectin 9C)
- MEGF8 (multiple EGF like domains 8)
- MICAL3 (microtubule associated monooxygenase, calponin and LIM domain containing 3)
- MMP28 (matrix metallopeptidase 28)
- MPC1 (mitochondrial pyruvate carrier 1)
- MS4A8 (membrane spanning 4-domains A8)
- MTERF2 (mitochondrial transcription termination factor 2)
- MYH10 (myosin heavy chain 10)
- NAPRT (nicotinate phosphoribosyltransferase)
- NBEAL1 (neurobeachin like 1)
- NDST1 (N-deacetylase and N-sulfotransferase 1)
- NEXN (nexilin F-actin binding protein)
- PAX8 (paired box 8)
- PBLD (phenazine biosynthesis like protein domain containing)
- PCSK5 (proprotein convertase subtilisin/kexin type 5)
- PKIB (cAMP-dependent protein kinase inhibitor beta)
- PLA2G2A (phospholipase A2 group IIA)
- PLAC8 (placenta associated 8)
- PLCE1 (phospholipase C epsilon 1)
- PLEC (plectin)
- RBKS (ribokinase)
- REC8 (REC8 meiotic cohesin complex component)
- REG1A (regenerating family member 1 alpha)
- REG1B (regenerating family member 1 beta)
- SACK1A (scaffolding CK1 anchoring protein A)
- SACK1B (scaffolding CK1 anchoring protein B)
- SGK2 (serum/glucocorticoid regulated kinase 2)
- SGPP2 (sphingosine-1-phosphate phosphatase 2)
- SLC11A2 (solute carrier family 11 member 2)
- SLC6A20 (solute carrier family 6 member 20)
- ST8SIA6 (ST8 alpha-N-acetyl-neuraminide alpha-2,8-sialyltransferase 6)
- STAG1 (STAG1 cohesin complex component)
- SULT1A1 (sulfotransferase family 1A member 1)
- SULT1A2 (sulfotransferase family 1A member 2)
- SULT1A3 (sulfotransferase family 1A member 3)
- SULT1A4 (sulfotransferase family 1A member 4)
- SULT1B1 (sulfotransferase family 1B member 1)
- SYT12 (synaptotagmin 12)
- TLR6 (toll like receptor 6)
- TM4SF4 (transmembrane 4 L six family member 4)
- TMEM229A (transmembrane protein 229A)
- TMPRSS3 (transmembrane serine protease 3)
- TNFAIP2 (TNF alpha induced protein 2)
- TPPP (tubulin polymerization promoting protein)
- TRPM6 (transient receptor potential cation channel subfamily M member 6)
- TSHZ2 (teashirt zinc finger homeobox 2)
- VCAN (versican)
- VLDLR (very low density lipoprotein receptor)
- XRCC4 (X-ray repair cross complementing 4)
- ZBTB7C (zinc finger and BTB domain containing 7C)
- ZNF267 (zinc finger protein 267)
- ZNF431 (zinc finger protein 431)
- ZNF836 (zinc finger protein 836)
- ZNF841 (zinc finger protein 841)
